GO term: leukocyte adhesion to arterial endothelial cell
Species: Rattus norvegicus
Database: Gene Ontology annotations
Description: The attachment of a leukocyte to an arterial endothelial cell via adhesion molecules.
Identifier: GO:0061757
Parent terms: is a leukocyte adhesion to vascular endothelial cell
Aspect: biological process
Evidence codes: ISO sequence orthology; ISS sequence or structural similarity

Genes annotated directly (1):
- Slc39a8 (solute carrier family 39 member 8): acts upstream of, ISS; ISO
